Organism: Homo sapiens
Source: miEAA, miRTarBase mature

microRNAs (16):
- hsa-miR-449b-3p
- hsa-miR-186-5p
- hsa-miR-193b-3p
- hsa-miR-1911-5p
- hsa-miR-6865-3p
- hsa-miR-6869-5p
- hsa-miR-155-5p
- hsa-miR-8081
- hsa-miR-136-5p
- hsa-miR-409-3p
- hsa-miR-409-5p
- hsa-miR-3651
- hsa-miR-34a-5p
- hsa-miR-21-5p
- hsa-miR-182-5p
- hsa-miR-181a-5p

microRNA set: STAG2
